# Recurrent Glioblastoma

Organism: Homo sapiens
Source: Harmonizome dataset DisGeNET Gene-Disease Associations
Set type: disease
Association: gene-disease associations curated from genetic association studies
Measurement: genetic association by data aggregation from genome-wide association and other genetic association studies

Genes (49):
NDRG2, CDK4, NDRG4, PIK3CB, TNFRSF1A, AZIN2, MIB1, AXL, MDM2, IL2, CEACAM5, PIK3CG, MMP2, MLH1, PIK3CA, TCHP, IDH1, ANGPT2, SCARA3, FOLH1, AKT1, MKI67, DSC3, IL4, KDR,
TFG, SPOCK1, DYNC2H1, MSH2, PDCD1, WT1, IL13, CCNO, HMGA1, PTEN, CD274, GADL1, FLT3, ERBB2, PIK3CD, MSH6, IL6, MET, VEGFA, EGFR, HGF, MRC1, MTOR, MGMT

Link: https://www.disgenet.org/browser/0/1/0/C4288305
